Organism: Mus musculus
Source: MSigDB 2026.2.Mm, GO biological process

Members (15):
Abhd10 Abhd17a Abhd17b Abhd17c Apob Apoc2 Apoe Atm Ctsd Ldlr Lipa Lypla1 Lyplal1 Notum Ppt1

Set: GOBP_LIPOPROTEIN_CATABOLIC_PROCESS
lipoprotein catabolic process
Exact source: GO:0042159
